Organism: Homo sapiens
Source: DoRothEA, low-confidence levels D and E
Confidence scale: A (highest, curated) to E (lowest, predicted from motifs or co-expression)

Confidence E, positive mode of regulation (212):
ZNF135, METTL25, YJEFN3, CPEB1, GSTA4, IGIP, ZNF280D, ACBD4, ZFP14, GTF2IRD2B, ARL6IP6, ZGLP1, DCT, CFAP91, SIRT5, ZNF781, UCN, ZNF214, MORN4, CDPF1, KLKB1, TMEM240, SLC25A42, SPACA9, THYN1,
IFT20, CZIB, ASIC3, FAM78B, ZNF84, PMS1, IFT81, CCDC74A, SLC31A1, ZDHHC5, ALAS1, ZNF517, TARS3, ACOX2, DTX3, EIF2D, ZNF382, POLR2F, MICU3, CTPS2, DCUN1D4, APLF, DHRS12, CCDC191, PDZD7,
PAAF1, ANKS6, AADAT, BIVM, ZFP28, CYP4V2, ZNF519, NPIPA3, ZNF32, PIP4K2B, POU6F1, FBXW4, ZNF438, MINDY4, C3orf18, NRBP2, PRRT1, RAB5IF, SPAG8, RAN, SSBP2, NDRG2, SPATA6, CCDC30, DNAI4,
VPS45, COLQ, LMTK1, COX11, POMT1, FAM227B, ZCWPW1, CNTLN, MGAT2, SLC27A1, CCDC74B, NPHP3, NPHP1, LRRC66, GRM6, ZBED8, RAD52, THAP3, TNNI3K, FAM228B, EIF5A, INTU, TUBA1C, ARMCX4, ZNF211,
INTS3, ZNF471, DCP1B, ING4, CCDC180, MDH1B, ABCA10, PACS2, ZNF577, MROH8, TUBG2, TRMT10B, ZNF527, PRIMPOL, GARNL3, COL28A1, ZNF607, TSPOAP1, ZNF415, AGBL5, ZNF181, ZSWIM7, PZP, SPATA7, PSIP1,
LYRM9, PTCH2, KLHL23, KRABD4, TRIM45, BFSP1, CEP162, ZNF585A, ATP1B2, TIAM2, GKAP1, CRYZL1, RUNX1T1, PGBD1, PYROXD2, STKLD1, MTERF2, AP4B1, SLC7A9, ZNF182, USHBP1, ZNF251, ZNF788P, PSME3, ZNF512,
PCBP4, SLC22A17, ZNF285, POGZ, ZNF33B, EFS, PJVK, ZNF862, CYP51A1, CBY1, SLC25A27, TMEM260, ZNF546, IMMP2L, ZFP90, SURF4, DPY19L2, SLC35A1, ZNF540, ANKRD23, LRRC37A3, LRRC17, ZSCAN30, ZNF775, KLHDC1,
PDIA6, ZNF559, C19orf18, MOB2, COA5, EFCAB7, CAPRIN2, OSGEPL1, PLIN3, ZNF34, CIBAR1, GARS1, CDKL3, EIF4G1, CPO, ARHGEF33, FRS3, IFT172, CEP126, DONSON, FAHD2B, ZNF667, POLI, ASPRV1, BTBD8,
SLC7A1, ENDOV, ZNF404, DTWD1, AMY2B, TAB1, CCM2L, ZNF248, JAM2, MSANTD2, ZSCAN26, TCEA2

Transcription factor: ZFP2 (ZFP2 zinc finger protein)
